# microangiopathy

Organism: Homo sapiens
Source: Harmonizome dataset GeneRIF Biological Term Annotations
Set type: biological term
Association: gene-biological term associations from literature-supported statements describing functions of genes
Measurement: association by literature curation

Genes (28):
ADAMTS13 ANGPT2 C4B CD40LG COL4A1 CRP DGKE EDN1 EDNRA F3 IL18 ITGAM MMP2 NOS3 PDGFA PEMT PIK3CB POLG PON1 PON2 SELE SELL TF TNF TNFRSF11B
VEGFA VEGFC VWF
